basal ganglia disease
Homo sapiens, Harmonizome dataset DISEASES Text-mining Gene-Disease Association Evidence Scores

Set type: disease
Association: gene-disease associations from automated text-mining of biomedical literature
Measurement: association by text-mining

Genes (1000):
TH, LRRK2, MAOB, GDNF, MAPT, COMT, GRN, SNCA, TARDBP, IGKV1-17, C9orf72, DDC, DRD2, PRKN, PINK1, SLC18A2, PARK7, SNCAIP, VCP, PITX3, BDNF, MAOA, FUS, ATP13A2, SNCB,
CHMP2B, PORCN, ADORA2A, VIM, GYPE, NRTN, GCH1, CASP3, GBA1, SOD2, GRM5, BCHE, OMD, SNCG, LMX1A, TMEM106B, NDUFB11, CHRNA4, NGF, CYP2D6, VPS35, PENK, ADAMTS2, GRM4, DRD3,
CALB1, GIGYF2, CYP2D7, PDYN, APOE, NR4A2, ACHE, CAT, CDNF, GAK, BAX, GRIN2B, UBC, HTR1A, HSPA4, HTRA2, UBQLN2, UBB, UBE2S, GPR37, RPS27A, EN1, CHAT, UBE2K, FGF20,
LRRK1, CHM, TAC1, CBS, GPX1, JUN, CDK5, GPX4, AKT1, ATG4C, GPX5, ASPSCR1, HTT, PTEN, SMUG1, GDF5, FOSB, NES, NTS, HMOX1, FOS, FGF8, DECR1, GFAP, HCRT,
PPP1R1B, FTL, SEPTIN5, CCDC62, SHH, GRIA1, DBH, SLC6A4, MAP3K13, SQSTM1, MAPK8, LMX1B, MAP2, SLC6A3, PSEN1, CNR1, FTH1, YWHAQ, RBFOX3, PACRG, DNM1L, MAP3K12, ZFPM1, GAD2, NPS,
SYT11, NDUFA1, HIP1R, RAB29, FBXO7, PPP4C, SLC11A2, PVALB, HYI, ADCYAP1, FGF2, NFE2L2, HSPA8, SYT12, GAD1, MAP4, EIF4G1, SORT1, ATXN2, NTF3, TNF, LINGO1, DRD1, ATXN3, GRIN2A,
PLA2G6, SLC19A3, SLC41A1, AIF1, ECI1, OTX2, MANF, RNF19A, BAG5, GRM1, PDSS2, PSEN2, SIRT2, BECN1, IL1B, TPPP, USP24, TFAM, DNAJB1, SYP, MCCC1, GRM2, SIRT1, SLC17A6, PSPN,
ALDH1A1, RIT2, SEMA3A, CP, DAD1, CASP9, ACO2, RHBDL1, NEFH, SLC17A7, APP, MTOR, TPH1, KEAP1, ZNF746, PRNP, PTGS2, DGKQ, TREM2, AIFM1, PARP1, TYR, MFN1, GSTA4, CRYZ,
WNT1, DNAH8, GSR, HSPA9, HDAC6, ELOVL6, POLG, MEF2D, FOXA2, GSK3B, NNMT, PPARG, SST, HNRNPA1, PLK2, DCTN1, ADCY2, TF, UCHL3, GSTA2, HOMER1, GRK6, PIK3C2A, TAF15, SLC6A2,
GSTA1, GSTA3, GAPDH, ACP4, BCL2L1, AIMP2, FBXO41, NAT2, CYP2E1, MTIF3, STK39, IFT74, MAP1B, RGS9, TFRC, GRIA4, NTF4, TAAR1, NQO1, TP53, KLK6, VIP, CCK, ACMSD, TXN,
CALB2, ACO1, EN2, SLC10A4, RUNDC3A, CYP1A2, RGS10, GRM7, CREB1, NEFM, SPR, SLC1A2, DCX, MFN2, ZNF345, HNRNPDL, MGAM, RNF31, SIAH1, DNAJC6, GCLC, SLC40A1, HSPBP1, SLC25A27, HNRNPC,
HSP90AA1, PARL, DDIT4, DDIT3, MRPS7, DRD4, ENO2, IGF1, PTPA, PON1, OGDH, TRA2B, GZMM, MSRA, PDRG1, PTN, ASCL1, GRM8, TSPO, GSTO1, GRK5, RING1, NDUFV2, CALM3, CALM2,
LINGO2, CALM1, INS, FKBP1A, ADNP, SLC32A1, IL6, IAPP, GLRX2, VPS26A, NPY, GAP43, SOX1, MSX1, CRYAB, ATF4, ELANE, PNOC, DNTT, SEPTIN4, DNAJC5, HSF1, CAST, UCP2, MAPK14,
GSTM1, SEMA5A, PHF1, CNTF, VPS41, UCHL1, USP40, TNPO1, RHOT1, SDF4, PANK2, FGF1, CYTL1, GSTM2, MARCHF7, ANXA5, TGM2, LRP5, RNF41, GLB1, SLC1A1, NOS2, FXYD1, RAB1A, BCS1L,
HRH3, LRRC37A3, LRRC37A, VGF, FMR1, SYNJ1, UBE2D2, GHRL, RAB5B, GSTO2, ELAVL3, SIRT3, SIRT5, NEDD8, MTHFR, UNC13A, ABCB1, BCL2, INA, SIRT7, ATG7, DNAJC13, NGFR, PPARGC1A, FTMT,
MAPK3, TRPC1, PPIG, PSMC4, OPTN, PDE7A, NOL3, CAMP, ARTN, LY6G6D, LY6G6F, KYAT1, PAF1, TNS1, SYVN1, TWNK, IREB2, ABTB2, RGS4, APAF1, SLC18A3, PRL, MT3, SIGMAR1, SYNC,
CS, NPLOC4, HTR3A, GLUD2, RNF11, DNAJC14, ATG5, LRRC37A2, TBC1D15, CLRN3, DENND4A, TMCC3, TMEM150A, DCAKD, UBR7, SFXN5, ATP13A5, ARFGAP1, PRR14, S100B, LRPPRC, TRH, GSTP1, EIF2AK3, PRDX5,
TOMM40, OPA1, ALB, P4HB, HDAC9, TTR, PREP, ESR1, CTSD, PLK3, SIRT4, PCSK1N, KCNJ4, THY1, BST1, MTFP1, YWHAH, TRAP1, CDO1, PDE10A, ATP1A3, SYN1, CSTB, MAP3K5, ACE,
ATG9A, MOB3B, ANG, CYP1A1, KCNJ6, UBQLN1, GLRX, RRM2, HSPA5, NDUFS1, BCL2L11, MAP2K4, SMCR8, CTBS, PPP1R12A, CARD16, VDAC1, TMEM106A, HNMT, CTRL, NMNAT1, SEC24D, CASP8, RET, OGG1,
CSN1S1, PNMT, HDX, IL1A, VAMP2, KANSL1, MMP3, CD200, AADAT, OR4Q3, EIF2S1, TNFRSF1A, TUBA1A, SORL1, DYRK1A, SLC17A8, SLC38A1, UBE2H, SYT1, POMC, GRIN2D, SIRT6, KCNJ8, MBP, KCNJ14,
GAL, ATP13A1, SLC25A39, GGTA1P, ESR2, TOMM20, ADARB2, NDUFA6, SYT2, USP30, GNE, FAF1, ADORA1, MB, MEA1, MMRN1, NEUROG2, MSN, SERF2, ARFGAP3, CYB561, ANK1, GSTT4, GSTT1, SLC1A3,
WNT2, SV2C, RBM45, GRIA2, ADH7, VPS36, PRDX3, NDUFB4, SYT10, TMEM40, UBE2G1, CPLX1, UBA52, TRAK1, NFKBIA, SEPHS1, FBXW5, NMNAT3, XBP1, COXFA4, NKX2-2, CISD1, SIAH3, SEC16A, DCP1B,
DNASE1L2, TPRKB, MIR133B, SLC41A3, PTMS, FKBP4, PSMC3, NSF, ITGA2, TGFB1, CARD17P, ZNF503, LINGO4, SMPD1, CX3CL1, ANKK1, TOMM40L, AMBRA1, ITGAM, PRDX1, HNRNPA2B1, ARPP19, DNAJB6, FIS1, ITM2B,
BMP2K, LAMP1, CHGA, GRPEL1, LSP1, NEDD4, RALYL, MAP3K11, P2RX7, SLC25A5, CBLN1, CHCHD10, HFE, KIF24, DRC10, CD200R1, AGRN, CCL2, HPGDS, PRDX2, HAND1, QDPR, A2M, GLUL, STX1B,
RGS7BP, PSMC1, LRRC37A4P, MICU3, MICU2, SEPTIN6, CRH, VDR, CUL1, IDH2, KLF4, VPS29, ACTB, SYT4, NGDN, ELP1, SIM1, TLR4, NEDD9, TAP1, NDUFB7, SLC16A9, PLA2G1B, KYNU, TBP,
SKP1, SPG11, RAB3A, PRND, NRG1, PPARA, TOMM7, NECAB2, SLC41A2, BANF1, HERPUD1, NDUFA2, FAAH, PLAAT5, IFNK, RTN4R, UBE2L3, PFN1, PICK1, MAP3K9, NTNG1, GSS, PHACTR2, OPALIN, MAP3K10,
DRD5, LAMP2, NHLRC1, ACTG1, RBM43, FGFR1, CST3, TWF2, GPR45, PGAM5, PDE1B, GPR88, POFUT4, DAXX, GPR143, TMEFF1, PPIF, ACYP1, NADK, RPS6KA5, TAAR5, SVOP, RFX5, COLQ, CHGB,
PPP1R16A, STBD1, MYEF2, PPP1R17, AVP, REST, ARRB2, WNT5A, SHMT1, NOC2L, TYROBP, SLC7A11, PDHB, GLO1, DAPK1, CD68, RESP18, PCBP3, NTNG2, SLC6A6, CTSC, USP37, ATP1B4, CD4, UBXN6,
NDUFV3, UBAP2, C4B, CAV2, NUB1, DUOX1, TP53INP1, NMD3, MEGF8, TP53INP2, CLSTN1, PNKD, CASK, PTS, ABCC8, SLC17A1, GMFB, DST, KIF1A, TDP2, SRSF9, ITGA8, PPP1R9B, ARHGEF7, FOXP2,
TRIM9, PPP1R12C, BACE1, ERN1, DKK1, NPTXR, TGFB2, RBPMS, DUOX2, SHISA6, TNFRSF11A, SLC25A14, NDUFA10, CAV1, NACC1, YIPF2, IL10, GFRA1, HNRNPA3, THAP1, SCYL3, EWSR1, NOX1, SERF1A, SERF1B,
LOX, SRSF11, FXN, RBCK1, TRPV1, SGO2, TMEM163, SRSF1, YWHAE, TFEB, MAPK9, OTUB2, CASP6, SLC5A6, TBC1D17, RGS14, NDUFB1, SPAG8, PTPN23, EPHA4, PON2, GPR6, CALR, ZFP90, TRAF6,
TAGLN3, CAB39L, EIF4EBP1, RIMS3, SNORA29, PARG, FSCN1, TM9SF1, SOX2, HSPB1, FZD1, LGALS4, HSPA1L, CA4, SPP1, PAWR, LEP, SLC2A9, SYT7, RPS6KB1, MTR, UBE2L6, STX12, PGM5, DLG1,
NKX6-1, DZIP1, IGHV3-30, KCNJ11, RNF5, PAX2, WASHC5, NDUFS4, ARHGDIA, FBXO17, NOS3, ERMP1, SDC3, SLC22A11, NQO2, ADH4, SLCO3A1, UCN, ACYP2, NPAS1, SCG3, LTF, SLC19A2, WDFY1, YWHAZ,
NDUFS2, RHEB, PABPC1, DNAH14, DNAH12, LANCL1, CX3CR1, DENR, DNAJC3, C19orf12, COX7C, TFB2M, TFIP11, SCN8A, GPHN, GDAP1L1, NDUFS3, TACR3, SGK1, MOBP, ABCG2, CLUH, NUDT1, GLP1R, LRPAP1,
SCAND3, MAP1A, HSPD1, TAOK3, COX4I1, CTSB, SLC39A8, GABARAPL2, CRHR1, SLC1A5, OPRM1, DGKD, CHRNB3, GRIP1, EFHD2, GSTM3, NOTUM, HDC, TNR, CYP2C19, HSPA1A, HTR2A, PCBP2, HRAS, NRF1,
SLC19A1, SRP54, NTN1, ALDH2, EIF2S2, BNIP3, PRDX6, SLC16A10, NOTCH1, SLC39A14, HEPH, SLC45A3, HRK, DPYSL3, CYP2A6, MIXL1, CSNK2A1, CDK5R1, PDXK, ZFAND2A, SLC46A1, FOLR2, FOLR1, RYR1, BTD,
EPRS1, RYR3, CHRM1, MLC1, ATP6V0D2, HTN3, SPPL2C, DNALI1, ABLIM1, RMDN3, PRMT8, NDUFB6, MAP6, FAF2, SORCS2, SPPL2A, H1-4, SORCS3, DCUN1D1, VGLL3, PIK3CG, ADGRB3, SPPL2B, FZD2, FNIP2,
INCA1, UBAP1, CHMP5, SP4, FNIP1, FNDC3A, TTBK1, NMNAT2, PLIN4, TIAL1, UBN1, ZNF699, PRKAR1B, CSNK1D, NMB, MPEG1, RRM1, ETF1, THBD, UBE2E3, NDUFA5, RD3, KPNB1, EPHA6, DUSP12,
DUSP8, TBC1D24, GRID2, RSPO2, SGSH, ID1, TBC1D1, ALG10, SMN2, MAP3K14, TIA1, SEPTIN11, ELP3, STAU1, SLC30A3, SCG5, PRMT3, CRABP2, MATR3, CCNF, SNX9, KIN, MADD, MAPK13, UNC119,
TTBK2, DROSHA, SRSF2, MAPK1IP1L, PIDD1, H1-2, RXRG, NOTCH3, CYP27A1, PIN1, RAB3GAP1, CSF1R, RAB38, C1orf174, ANXA2, CNBP, MSI1, YBX2, PHF6, NOTCH4, FOXO3, NUCLEOLIN, RELN, CRMP1, MGP
